SOS1-IN-14
Homo sapiens, Probes & Drugs

Targets (6):
- CYP3A4 (cytochrome P450 family 3 subfamily A member 4): biochemical pActivity 4.73
- CYP2C9 (cytochrome P450 family 2 subfamily C member 9): biochemical pActivity 5.19
- CYP2C8 (cytochrome P450 family 2 subfamily C member 8): biochemical pActivity 4.38
- SOS1 (SOS Ras/Rac guanine nucleotide exchange factor 1): biochemical pActivity 8.41; cellular pActivity 7.72
- CYP2D6 (cytochrome P450 family 2 subfamily D member 6 (gene/pseudogene)): biochemical pActivity 5.64
- KRAS (KRas proto-oncogene, GTPase): biochemical pActivity 8.41
